L-tryptophan catabolic process
Escherichia coli K-12, Gene Ontology annotations

The chemical reactions and pathways resulting in the breakdown of L-tryptophan.

Identifier: GO:0006569
Synonyms: tryptophan breakdown; tryptophan catabolism; tryptophan degradation
Parent terms: is a amino acid catabolic process; is a aromatic amino acid catabolic process; is a indole-containing compound catabolic process; is a proteinogenic amino acid catabolic process
Aspect: biological process
Evidence codes: IEA electronic annotation; IMP mutant phenotype

Genes annotated directly (1):
- tnaA (tryptophanase): involved in, IMP PMID:13938299; IEA
